Set: Staphylococcal toxic shock syndrome
Species: Homo sapiens
Database: Enrichr library DisGeNET
Set type: genes associated with a disease
Resource: https://www.disgenet.org

Genes (23):
IL10, TNF, WDTC1, RAB3IL1, IBSP, CXCL8, EDNRB, TRBV20OR9-2, PPP3CA, SLC9A6, TST, SEA, IL1RN, IL1B, AGR2, CCL28, TST1, IL6, IFNG, HLA-DRB1, HLA-C, SETBP1, IL5
